Organism: Pseudomonas aeruginosa PAO1
Source: Gene Ontology annotations
Aspect: biological process
Evidence codes: IMP mutant phenotype

Genes annotated directly (1):
- nrdR (transcriptional regulator NrdR): involved in, IMP PMID:25909779

GO term: negative regulation of oxidoreductase activity
Any process that stops or reduces the rate of oxidoreductase activity, the catalysis of an oxidation-reduction (redox) reaction, a reversible chemical reaction in which the oxidation state of an atom or atoms within a molecule is altered.
Identifier: GO:0051354
Synonyms: down regulation of oxidoreductase activity; down-regulation of oxidoreductase activity; downregulation of oxidoreductase activity; oxidoreductase inhibitor
Parent terms: is a negative regulation of catalytic activity; is a regulation of oxidoreductase activity
